Organism: Homo sapiens
Source: Harmonizome dataset GeneRIF Biological Term Annotations
Set type: biological term
Association: gene-biological term associations from literature-supported statements describing functions of genes
Measurement: association by literature curation

Genes (72):
ADRB2, ATF2, BMP7, C5AR1, CCL17, CCL18, CCL20, CCL27, CCL5, CCR4, CD14, CD209, CD40LG, CD86, CERT1, CTSD, CXCL8, CYSLTR1, DCANP1, DSG1, EGFR, ELANE, ENPP3, F2R, F2RL1,
FCER1A, FGD4, FLG, GATA3, GC, GNAI1, GSTP1, HIF1A, HLA-DPA1, HLA-DPB1, HLA-DRB1, ICAM1, IDO1, IGES, IGHE, IL10, IL13, IL17A, IL17RB, IL1A, IL25, IL3, IL4, IL5, IL7,
IL9, INHBA, LRP1, MAF, MIR192, MRC1, PLAU, PLAUR, PLD1, SERPINE1, SPDEF, STAT6, SWAP70, TBX21, TGFB1, TIMD4, TLR2, TLR4, TNF, TNFAIP3, TSLP, VEGFA

Gene set: allergen
